Organism: Homo sapiens
Source: Enrichr library PheWeb 2019
Set type: genes mapped to variants associated with a trait
Resource: http://pheweb.sph.umich.edu/

Genes (18):
- ANKRD50 (ankyrin repeat domain 50)
- APCDD1L (APC down-regulated 1 like)
- BARD1 (BRCA1 associated RING domain 1)
- CFAP74 (cilia and flagella associated protein 74)
- DDX18 (DEAD-box helicase 18)
- FOXE1 (forkhead box E1)
- GABRD (gamma-aminobutyric acid type A receptor subunit delta)
- GPM6A (glycoprotein M6A)
- GRIN2B (glutamate ionotropic receptor NMDA type subunit 2B)
- KCNB2 (potassium voltage-gated channel subfamily B member 2)
- LONRF1 (LON peptidase N-terminal domain and ring finger 1)
- NCS1 (neuronal calcium sensor 1)
- PATJ (PATJ crumbs cell polarity complex component)
- PIK3C3 (phosphatidylinositol 3-kinase catalytic subunit type 3)
- RORA (RAR related orphan receptor A)
- SLC26A7 (solute carrier family 26 member 7)
- TRIB2 (tribbles pseudokinase 2)
- ZBTB18 (zinc finger and BTB domain containing 18)

Gene set: Other local infections of skin and subcutaneous tissue
